Golgi vesicle transport (GO:0048193)
Homo sapiens, miEAA, GO Annotations indirect mature

microRNAs (175):
hsa-miR-6513-5p, hsa-miR-335-5p, hsa-let-7c-5p, hsa-miR-548v, hsa-miR-4799-5p, hsa-miR-32-5p, hsa-miR-4469, hsa-miR-6837-3p, hsa-miR-221-3p, hsa-miR-34a-5p, hsa-miR-577, hsa-miR-2681-5p, hsa-miR-6817-5p, hsa-miR-125a-5p, hsa-miR-6777-3p, hsa-miR-324-5p, hsa-miR-6833-3p, hsa-miR-4645-5p, hsa-miR-3913-5p, hsa-miR-3180, hsa-miR-4667-3p, hsa-miR-769-3p, hsa-miR-6831-5p, hsa-miR-4767, hsa-miR-1976,
hsa-miR-21-5p, hsa-miR-218-5p, hsa-miR-142-3p, hsa-miR-1908-5p, hsa-miR-296-5p, hsa-miR-181b-5p, hsa-miR-125a-3p, hsa-miR-766-3p, hsa-miR-181a-5p, hsa-miR-372-5p, hsa-miR-6753-3p, hsa-miR-3122, hsa-miR-382-5p, hsa-miR-942-5p, hsa-miR-373-5p, hsa-miR-668-5p, hsa-miR-6846-5p, hsa-miR-320a-3p, hsa-miR-6848-5p, hsa-miR-101-3p, hsa-let-7f-5p, hsa-miR-132-3p, hsa-miR-891a-3p, hsa-miR-510-5p, hsa-miR-6790-3p,
hsa-let-7d-5p, hsa-miR-4500, hsa-miR-1247-3p, hsa-miR-215-3p, hsa-miR-1296-5p, hsa-miR-16-5p, hsa-miR-371a-5p, hsa-miR-6809-3p, hsa-miR-99a-5p, hsa-miR-3934-5p, hsa-miR-6740-3p, hsa-miR-519e-5p, hsa-miR-6727-3p, hsa-miR-186-5p, hsa-miR-4262, hsa-miR-4458, hsa-miR-6502-3p, hsa-miR-6821-3p, hsa-miR-4673, hsa-miR-4797-5p, hsa-miR-6749-3p, hsa-miR-449a, hsa-miR-3925-3p, hsa-miR-3927-3p, hsa-miR-187-5p,
hsa-miR-106b-5p, hsa-miR-125b-5p, hsa-miR-375-3p, hsa-miR-3976, hsa-miR-1237-5p, hsa-miR-4697-5p, hsa-miR-7854-3p, hsa-miR-6773-5p, hsa-miR-6801-3p, hsa-miR-616-5p, hsa-miR-3123, hsa-miR-764, hsa-miR-4257, hsa-miR-92b-3p, hsa-miR-34c-5p, hsa-miR-4768-5p, hsa-miR-1226-3p, hsa-miR-6816-5p, hsa-miR-4684-5p, hsa-miR-181c-5p, hsa-let-7i-5p, hsa-miR-5089-3p, hsa-miR-371b-5p, hsa-miR-151a-5p, hsa-miR-1275,
hsa-miR-655-3p, hsa-miR-495-5p, hsa-miR-98-5p, hsa-miR-449b-5p, hsa-miR-498-5p, hsa-miR-181d-5p, hsa-miR-6728-5p, hsa-miR-3137, hsa-miR-331-3p, hsa-miR-6724-5p, hsa-miR-7107-3p, hsa-miR-4488, hsa-let-7g-5p, hsa-miR-202-3p, hsa-miR-5193, hsa-miR-4302, hsa-miR-6810-3p, hsa-miR-6787-5p, hsa-miR-4527, hsa-let-7b-5p, hsa-miR-92a-3p, hsa-miR-5089-5p, hsa-miR-6803-5p, hsa-miR-450a-1-3p, hsa-miR-6507-3p,
hsa-miR-4666a-5p, hsa-miR-5189-3p, hsa-miR-4722-3p, hsa-let-7a-5p, hsa-miR-196a-5p, hsa-miR-515-5p, hsa-miR-3180-3p, hsa-miR-6751-5p, hsa-miR-6499-5p, hsa-miR-15a-5p, hsa-miR-4259, hsa-miR-663a, hsa-miR-3935, hsa-miR-450b-3p, hsa-miR-1290, hsa-miR-6856-3p, hsa-miR-5683, hsa-miR-192-3p, hsa-miR-182-5p, hsa-miR-4665-5p, hsa-miR-4787-5p, hsa-miR-374c-5p, hsa-miR-1281, hsa-miR-4279, hsa-miR-7109-5p,
hsa-miR-4706, hsa-miR-212-3p, hsa-miR-548au-3p, hsa-let-7e-5p, hsa-miR-4282, hsa-miR-145-5p, hsa-miR-6747-3p, hsa-miR-4662a-3p, hsa-miR-4749-5p, hsa-miR-769-5p, hsa-miR-222-3p, hsa-miR-3121-5p, hsa-miR-1306-5p, hsa-miR-887-5p, hsa-miR-6778-3p, hsa-miR-3925-5p, hsa-miR-3196, hsa-miR-369-3p, hsa-miR-6503-5p, hsa-miR-4769-3p, hsa-miR-484, hsa-miR-3177-5p, hsa-miR-1470, hsa-miR-3688-5p, hsa-miR-378a-5p
